Organism: Mus musculus
Source: Enrichr library Allen Brain Atlas
Set type: genes expressed above or below the brain average in a brain structure
Resource: http://www.brain-map.org/

Up-regulated or higher (301):
Cacna1h, Ipo13, Galnt17, Rpl22, Zkscan1, Tmcc1, Xpr1, Ntf3, Edem2, Fbxo41, Tpst1, Ccdc85a, Cyth1, C21ORF91, Mbd5, Cxcl12, Yipf1, Rras2, Zbtb20, Rack1, Mrtfa, KIAA1244, Htr4, Pi16, Rpusd3,
Mfap3, Pygo1, Clstn2, Tsc2, Dvl1, Mmd2, Pik3cb, Dyrk1b, Dscaml1, Rplp0, Fau, Camkk1, Orai2, Cys1, Ncoa1, Nhsl1, Lman2l, Fam114a2, Bop1, Nop58, Clvs2, Kbtbd7, Arrb2, Ppp6r3, Chmp2a,
Rps17, St7, Dcaf1, Hcfc1, Dars1, Shisa6, Meaf6, Kctd3, Cdk12, Ccbe1, Cramp1, Nrp1, Eapp, Sh3bp5, Lrp1b, Cpsf6, Auts2, Prox1, Tnrc6c, Suz12, Pcdh20, Brd2, Arhgap39, Skic8, Hnrnpm,
Glis3, Anxa11, Nrg2, Rps7, Ehd3, Trps1, Tkfc, Ube2g2, Fyco1, Tnr, Pik3ip1, Lonrf3, Sdcbp, Asphd2, Dhx33, Morc3, Slc39a6, C1ql2, Rasal2, Snrpd1, Syt17, St6galnac3, Epha7, Map3k2, Vps13b,
Zfp90, Mindy3, Hdac1, Gse1, Cdk4, Rps15a, Dsp, Actr3, Sntg1, Setd5, Sema5a, Btbd3, Aff4, Psma1, Zeb2, KIAA2022, Kcnj6, Colgalt1, Safb2, Sipa1l3, Mcm6, Dennd2b, Gorasp2, Epn2, Prdm5,
Foxk1, Sugp2, Adamts17, Ezh1, Shprh, Vps13c, Mrps5, Yme1l1, Elp2, Rhob, Ca12, Kctd6, Nsa2, Metap1d, Islr2, Cyp7b1, Uhrf2, Mri1, Trpc6, Kctd4, Tmed9, Mpdz, Zmym4, Ppp1r10, Il1rap,
Pcgf6, Nup188, Klf13, Gmppa, Med12l, Pabpc1, Elk1, Crlf1, Vwa3b, Usp47, Lin7c, Btbd9, Cnnm1, Map3k4, Tdo2, Gpc4, Myef2, Siral2, Thbs3, Gabrr2, Nr3c2, Pip5k1b, Nfix, Cblb, Smarca5,
Cbx5, Pdia3, Arsb, Cpox, Sgsm2, Hebp1, Ppp1r13b, Med13, Ippk, Rchy1, Atxn7l1, Ak5, Stox2, Sybu, Stim2, Stxbp6, Iqgap2, Kdm2a, Arhgef25, Mtmr12, Mapk3, Srsf10, Zcchc7, Shkbp1, Gtf2h5,
Pkd1, ZNF189, Hnrnpab, Trrap, Fat4, Sipa1l2, Ppfia2, Rfx3, Abi1, Smoc2, Nsun7, Rps10, Clock, Srsf1, Ankrd46, Nsd3, Cul9, Pa2g4, Xrn1, Mta2, Slc6a15, Spink8, Arid1b, Cbfb, Dab1,
Ncor1, Ip6k2, Mib1, Plekha2, Slc44a5, Lhfpl2, Rlf, Kptn, Sh3gl1, Cpsf7, Tomm34, Pde4dip, Snrnp40, Ralgapa2, Wipi2, Smarcad1, Lingo2, Smarcd2, Lct, Tle1, Ddx55, Nmt1, Zranb1, Sorbs1, Srek1,
Nfia, Maz, Dock10, Tnfrsf25, Zhx1, Add3, Rnf114, Prkag2, Psme3, Pim2, Mpv17, Net1, Ap3b1, Rbm15, Carmil1, Tmem108, Wipf2, Cdh9, Hipk1, Setd2, Rasl10a, Eif4e3, Rrn3, Qrich1, Cog4,
Rere, Nprl3, Rnf4, Zhx2, B4galt4, Vps25, Psmc3, Il1r1, Kcng3, Itch, Slc4a7, Fyn, Pkia, Syce2, Gnaq, Lyst, Slc7a14, Nadk, Ncor2, Upf1, Sri, Lrrtm4, Cttn, Zfpm2, Pitpnm2,
Spns2

Down-regulated or lower (300):
Slc20a1 Plcd4 Rasa4 Dhrs13 Hivep1 Tmem41b Cdh7 Dnlz Bmp10 Tmem63a Ppp1r14a Arhgef10 Gpr6 Antkmt Gria4 Adamts16 Adamtsl2 Scn4b Emb Etnk2 Sox10 Plp1 Rassf2 Rec8 Coro6
Astn2 Sh2d1b1 Utrn Sik3 Rims2 Cit Fbxo2 Ttc39a Atp5mf Sema3f Tbc1d4 Nynrin Hhatl St8sia1 Eml1 Ncoa7 Cish Abhd4 Lrig1 Oprl1 Nap1l2 Elmo1 Crot Nova1 Unc5b
Dpp10 Abcc12 Rc3h1 Cryab Pcdh11x Ret Lrrc27 Prune2 Rasgrp2 Slc30a9 P2ry14 Thap4 Adss1 Trim66 Fggy Efna5 Grb10 Gpx5 Mab21l1 Cldn11 Rcan2 Thtpa Gabrq Ankfn1 Esrrg
Hcn2 Grin3a Lgr5 Plekhh1 Trpm2 FAM127A Ltbp3 Minar1 Slc7a10 Grm3 S100a10 Fgfr2 Cdc42ep3 Enpp6 Gltp Hjurp Atp1b3 Wwox C4ORF33 Dennd2c Litaf Pbx3 Irx3 Glra1 Ankrd34b
Slc6a9 Hsf4 Kcnt1 Cdh18 Npc1 Gimap8 Pla2g6 Nmur1 Bcap31 Hmgb4 Blvra Mest Itga10 Aspa Ndrg1 Rnase6 FAM127C Hlx Slc12a3 L1cam Jund Paip2b C16ORF54 S100b Jam3
Abca2 Deptor Myo10 Qdpr Igsf21 Lhx5 SERPINB1 Kctd9 Rhog Yars2 Kazn Fsd1 Tmem94 Hoxd8 Ugt8a Cdhr3 Tjp3 Vat1l Fa2h Adora3 Entpd3 Tmem163 Atmin Arl2 Resp18
Gjc3 Chrm2 Amotl1 Pvalb Eppk1 Mcf2 Clcn5 Gng11 Glrb Plcb4 Polk Ntm Sv2c Mgat5 Slc6a11 KIAA0930 Samd4 Septin4 Traf5 Inpp5f Dct Th Dmac2 Syt2 Tsc22d4
Myc Pacc1 Itga2b Abcb9 Slbp Dennd1b Coro2a Carmil3 Cacna2d2 Ache Tpbg Vegfb Slc8a3 Prr18 Plk3 Nap1l5 Gap43 Hs6st2 Got1l1 Gpr153 Gpx3 Zdhhc9 Rab31 Etfrf1 Pdcd11
Mag Pnpo Tfpi Tpra1 Nsmaf Cadm4 Elovl1 Podxl2 Lpin1 Ttyh2 Cdyl2 Plcxd2 Fam20c Adamtsl3 Mobp Gabrg1 Sorcs1 Insig1 Bcl2 Rabif Vwa5b2 Yif1a Lrrc8a Gkap1 Eif5a2
Tppp3 Kank4 Rgs17 Pacs2 Tacr3 Pik3c2b Adgrg2 Sspo Prr5l Arhgap36 Rnd1 Chchd10 Nme5 Hspa4l Spp1 Enpp2 Gabra3 Sema6a Stxbp1 Dusp10 Camsap3 Mapk6 Akap12 Anxa5 mt-Nd3
Atg16l2 Alms1 Mbp Mog Jkamp Bend5 Txn1 Gtf2ird1 Pigz Arhgef10l Nherf2 Hoxc6 Mastl Ndufa6 Mrpl19 Cmtm5 Mmrn2 Col16a1 Fhod3 Osbpl9 Stmn2 Omg FAM205A Nrsn2 Prokr2
Prkca Glb1l Abat Col11a1 TAS2R41 Col24a1 Cd99l2 Slc38a1 Lrrc49 Cntn2 Apc2 Peg10 Ankrd2 Adamts4 Myh14 Arhgef15 Abhd8 Ethe1 Map2k6 Itgb4 Kif5a Gatm Whrn Vat1 Fbxo3

Gene set: Dentate gyrus, granule cell layer
